Organism: Homo sapiens
Source: Enrichr library Rare Diseases GeneRIF ARCHS4 Predictions
Set type: genes associated with a disease
Resource: https://www.ncbi.nlm.nih.gov/gene/about-generif

Genes (200):
CSF2RB, TMEM154, ADGRE5, IL10RA, FGD3, DDX60L, TLR1, DOCK8, PLXNC1, EVI2B, SPI1, CR1, LILRB1, RNF19B, HCK, CYTH1, TLR8, LCP2, SELL, ARHGAP25, LILRA5, ARRB2, TLR6, TMEM71, ADGRE2,
RELT, CCDC88B, CYBB, THEMIS2, TAGAP, LILRA2, R3HDM4, JAML, HRH2, IL6R, CLEC4E, MEFV, STXBP2, P2RY13, ITGAM, TNFRSF10C, TLR4, HLA-A, HLA-E, LYN, VSIR, MYD88, ELF4, LITAF, NCF1,
LAPTM5, JAK3, C5AR1, NCF2, LCP1, ALOX5, MYO1F, PLBD1, SELPLG, TBXAS1, VAV1, ADCY7, PSTPIP1, RASSF2, DOCK2, TRIM22, PTPRC, WAS, NLRC4, OSCAR, STK4, RASGRP4, NCOA4, IL17RA, PARP14,
CORO1A, SMAP2, ARHGAP30, SLC12A6, FCER1G, NADK, IRAK3, B2M, CLEC7A, HCLS1, LILRA6, APOBEC3A, PIK3AP1, FERMT3, FCGR2C, DOK3, TREML2, AKNA, RNF149, ADGRE1, SIRPB1, TREML3P, STX11, ARAP1, FPR2,
GLT1D1, MYO1G, NLRC5, NFAM1, CPPED1, TNFRSF1B, APOBR, HLA-B, MNDA, TNFAIP2, CD300LB, FGL2, PIK3R5, ACSL1, ARHGAP27, AQP9, TCIRG1, CLEC12A, NCF1C, LILRB3, PTPRE, LILRA1, PTAFR, GPSM3, CD53,
NCKAP1L, PPP1R18, SIGLEC14, FGR, CYTH4, ITGAX, SIGLEC5, CTSS, MPEG1, TAP1, NCF4, TMEM140, IKZF1, NCF1B, MOB3A, CCR1, PILRA, SIRPB2, TLR2, AOAH, WIPF1, CDC42SE1, FYB1, SP110, MXD1,
NAMPT, SSH2, APBB1IP, PTK2B, IRF1, PLEK, RIN3, SIGLEC9, PLCB2, RIPOR2, GLIPR2, ADAM8, LSP1, CFP, AP5B1, TREM1, PARVG, BTN3A1, LRRC25, GBP2, MX2, HK3, CD48, C11orf21, PIK3CD,
ARHGAP9, GMIP, AC018755.18, RHOG, RAC2, ARHGAP45, RASSF5, CASP4, LILRB2, IGSF6, SAMHD1, SLC11A1, PIK3CG, ABTB1, ADA2, ICAM3, DPEP2, CEACAM3, FPR1, PRKCD, VNN2, CASP1, FMNL1, VASP, PTPN6

Gene list: Synovitis acne pustulosis hyperostosis osteitis
